# GO0051219 phosphoprotein binding

Organism: Mus musculus
Source: miEAA, miRWalk GO mature

microRNAs (25):
mmu-miR-425-5p, mmu-miR-301b-3p, mmu-miR-181a-5p, mmu-miR-19b-3p, mmu-miR-17-5p, mmu-miR-29c-3p, mmu-miR-26a-5p, mmu-miR-29a-3p, mmu-miR-541-5p, mmu-miR-124-3p, mmu-miR-297a-5p, mmu-miR-335-5p, mmu-mir-100, mmu-miR-340-5p, mmu-miR-30e-5p, mmu-miR-29b-3p, mmu-miR-15a-5p, mmu-miR-136-5p, mmu-miR-362-5p, mmu-miR-149-5p, mmu-miR-24-3p, mmu-mir-29a, mmu-miR-190a-5p, mmu-miR-7b-5p, mmu-miR-324-3p
